# negative regulation of regulatory ncRNA-mediated heterochromatin formation

Organism: Caenorhabditis elegans
Source: Gene Ontology annotations
Aspect: biological process
Evidence codes: IBA biological aspect of ancestor

Any process that decreases the frequency, rate or extent of non-coding RNA-mediated heterochromatin formation.

Genes annotated directly: involved in, IBA (4):
- crn-4 (3'-5' exonuclease crn-4)
- eri-1 (3'-5' exonuclease eri-1)
- M02B7.2 (Exonuclease domain-containing protein)
- R02D3.8 (Exonuclease domain-containing protein)

Identifier: GO:0060906
Synonyms: negative regulation of ncRNA-mediated heterochromatin formation; negative regulation of RNAi-mediated heterochromatin assembly
Parent terms: is a regulation of regulatory ncRNA-mediated heterochromatin formation; is a negative regulation of heterochromatin formation; is a negative regulation of gene silencing by regulatory ncRNA
Regulates: negatively regulates regulatory ncRNA-mediated heterochromatin formation
